mmu-miR-878-5p
Mus musculus, DIANA-TarBase v9

Targets supported by HITS-CLIP (4):
Arf5, Dync1h1, St3gal1, Tars1
